N-methyltransferase activity
Homo sapiens, Harmonizome dataset GO Molecular Function Annotations 2025

Catalysis of the transfer of a methyl group to the nitrogen atom of an acceptor molecule. (Gene Ontology, GO_0008170)

Link: http://amigo.geneontology.org/amigo/term/GO:0008170
Set type: molecular function
Association: gene-molecular function associations from curated gene annotations
Measurement: association by literature curation

Genes (26):
DIMT1, METTL9, PRMT1, TFB2M, SETD3, METTL18, KMT5A, RNMT, TFB1M, TRMU, HEMK1, HNMT, CSKMT, TRMT11, NNMT, GNMT, HEMK2, SETD9, PEMT, THUMPD3, INMT, ZCCHC4, FDXACB1, METTL5, SMYD2,
METTL15
